Organism: Mus musculus
Source: MSigDB 2026.2.Mm, GO biological process

Members (158):
Abhd17b, Actb, Actg1, Actn4, Adam10, Adam22, Afdn, Ank3, Arhgap44, Arhgef18, Asic2, Baiap2, Bsn, C1ql2, C1ql3, Cacna2d2, Cacng2, Cacng3, Cacng7, Camk2a, Cdh5, Cdk5, Cgnl1, Clstn1, Cnih3,
Colq, Cplx1, Ctnnd1, Cttn, Dag1, Dlg1, Dlg2, Dlg3, Dlg4, Dlg5, Dlgap1, Dsg2, Dsg3, Dsp, Epb41l1, Epb41l3, Erbb2, Erbb4, Exoc4, F11r, Fermt2, Flna, Gabarap, Ghsr, Git1,
Gnai1, Gpc4, Gpc6, Gphn, Gpsm2, Grin1, Grin2a, Grin2c, Grip1, Grip2, Gripap1, Gsk3b, Heg1, Hepacam, Homer1, Hras, Hspb1, Hspg2, Ildr1, Iqsec2, Jak1, Jam3, Kalrn, Kif2c, Kif3a,
Kif5a, Kif5b, Kif5c, Klc1, Lamtor2, Lamtor3, Lgi1, Lhfpl4, Lrrc7, Lrrtm1, Lsr, Magi2, Map1a, Map2k1, Mapk10, Mapk8, Mapk8ip3, Mapk9, Mapt, Marveld3, Mecp2, Mpp4, Mpp7, Mylk, Nbea,
Nectin1, Nectin3, Neto1, Neto2, Nlgn1, Nlgn2, Nlgn3, Nphs1, Nptx1, Nptx2, Nptxr, Nrxn1, Nrxn2, Nrxn3, Nsg1, Ogt, Olfm1, Olfm2, Pak2, Pclo, Pecam1, Prkcz, Rab11a, Rab27b, Rab8a,
Rap1a, Rapgef4, Rapsn, Reln, Ric1, Sacm1l, Scrib, Shank1, Slitrk3, Snap23, Snap47, Sptbn4, Stau1, Stau2, Stx3, Stx4a, Sv2a, Tjp1, Tjp2, Tjp3, Tmem108, Tnik, Traf6, Vamp2, Vamp4,
Vcl, Vps26b, Vps35, Vwc2, Zdhhc12, Zdhhc15, Zdhhc2, Zdhhc7

Set: GOBP_PROTEIN_LOCALIZATION_TO_CELL_JUNCTION
protein localization to cell junction
Exact source: GO:1902414
